Gene list: increased neuron number
Species: Mus musculus (genes given as human orthologs)
Database: Harmonizome dataset MPO Gene-Phenotype Associations
Description: greater than normal numbers of the cells of the nervous system that receive, conduct, and transmit impulses (Mammalian Phenotype Ontology, MP_0008947)
Link: http://www.informatics.jax.org/searches/Phat.cgi?id=MP:0008947
Set type: phenotype
Association: gene-phenotype associations from phenotyping studies of knockout mice
Measurement: association by various assays depending on phenotype

Genes (62):
GDF11, JAG1, PTK7, ATP2B2, PITX3, FGFR1, IFT122, SQSTM1, DSCAM, CHD7, CUX2, BDNF, MAPT, FGFR3, NGFR, CHRNG, KCNJ6, CDKN1A, DSCAML1, GPHN, FOXN4, FYN, PRPH2, KIF5C, NRL,
BAX, UNC5A, ATOH7, CDKN1B, POU4F2, BARHL2, SIX1, SLC18A3, NR2F1, NEUROD1, VANGL2, GSDME, CHRNA1, NKX2-8, CRYBB2, HES5, PDCD1, GFI1, SPP1, PANX1, ISLR2, EYA1, MSX1, EMX2, LMX1B,
NOTCH1, PTF1A, SPRY2, DLL1, RORB, JAG2, HES1, NOG, PHOX2A, MBD4, NKX2-2, CHAT
